Set: orchitis
Species: Homo sapiens
Database: Harmonizome dataset DISEASES Text-mining Gene-Disease Association Evidence Scores
Set type: disease
Association: gene-disease associations from automated text-mining of biomedical literature
Measurement: association by text-mining

Genes (93):
- RNASE10 (ribonuclease A family member 10 (inactive))
- WHR1 (winged helix repair factor 1)
- CRISP2 (cysteine rich secretory protein 2)
- GJB6 (gap junction protein beta 6)
- KIF1C (kinesin family member 1C)
- CD4 (CD4 molecule)
- EDA (ectodysplasin A)
- KIF21B (kinesin family member 21B)
- IKZF3 (IKAROS family zinc finger 3)
- IFNA2 (interferon alpha 2)
- IL12A (interleukin 12A)
- ZAN (zonadhesin)
- PSMG3 (proteasome assembly chaperone 3)
- FASLG (Fas ligand)
- DHDH (dihydrodiol dehydrogenase)
- CLDN11 (claudin 11)
- TADA3 (transcriptional adaptor 3)
- HNRNPH1 (heterogeneous nuclear ribonucleoprotein H1)
- GGPS1 (geranylgeranyl diphosphate synthase 1)
- VARS1 (valyl-tRNA synthetase 1)
- CCT4 (chaperonin containing TCP1 subunit 4)
- GP2 (glycoprotein 2)
- CSNK2B (casein kinase 2 beta)
- TNFRSF1A (TNF receptor superfamily member 1A)
- ADM2 (adrenomedullin 2)
- SKI (SKI proto-oncogene)
- HRH1 (histamine receptor H1)
- FOXP3 (forkhead box P3)
- CUL4A (cullin 4A)
- HSPA1L (heat shock protein family A (Hsp70) member 1 like)
- RAMP2 (receptor activity modifying protein 2)
- ZP3 (zona pellucida glycoprotein 3)
- KIF5A (kinesin family member 5A)
- NFATC2 (nuclear factor of activated T cells 2)
- SLK (STE20 like kinase)
- CCR2 (C-C motif chemokine receptor 2)
- H2AC20 (H2A clustered histone 20)
- H2AC18 (H2A clustered histone 18)
- H2AC19 (H2A clustered histone 19)
- TADA1 (transcriptional adaptor 1)
- ACR (acrosin)
- PREB (prolactin regulatory element binding)
- SPAM1 (sperm adhesion molecule 1)
- POLI (DNA polymerase iota)
- CD86 (CD86 molecule)
- IL2 (interleukin 2)
- PDIA3 (protein disulfide isomerase family A member 3)
- CD79A (CD79a molecule)
- CCL2 (C-C motif chemokine ligand 2)
- SCAI (suppressor of cancer cell invasion)
- THY1 (Thy-1 cell surface antigen)
- CD80 (CD80 molecule)
- JMJD6 (jumonji domain containing 6, arginine demethylase and lysine hydroxylase)
- DDB1 (damage specific DNA binding protein 1)
- OCLN (occludin)
- SH3BP5 (SH3 domain binding protein 5)
- MEGF6 (multiple EGF like domains 6)
- CD68 (CD68 molecule)
- STAT2 (signal transducer and activator of transcription 2)
- POMC (proopiomelanocortin)
- MEFV (MEFV innate immunity regulator, pyrin)
- IL6 (interleukin 6)
- CD8B (CD8 subunit beta)
- CRLF1 (cytokine receptor like factor 1)
- IL23A (interleukin 23 subunit alpha)
- GNRH1 (gonadotropin releasing hormone 1)
- SERPINA5 (serpin family A member 5)
- CYBB (cytochrome b-245 beta chain)
- TGM4 (transglutaminase 4)
- IL1A (interleukin 1 alpha)
- CRP (C-reactive protein)
- HSPA4 (heat shock protein family A (Hsp70) member 4)
- GJA1 (gap junction protein alpha 1)
- HLA-B (major histocompatibility complex, class I, B)
- SLPI (secretory leukocyte peptidase inhibitor)
- IL22 (interleukin 22)
- INHA (inhibin subunit alpha)
- CCL3 (C-C motif chemokine ligand 3)
- TLR1 (toll like receptor 1)
- TNF (tumor necrosis factor)
- IFNA21 (interferon alpha 21)
- LATS1 (large tumor suppressor kinase 1)
- IVD (isovaleryl-CoA dehydrogenase)
- SCARB1 (scavenger receptor class B member 1)
- CD44 (CD44 molecule (IN blood group))
- IFNA17 (interferon alpha 17)
- TP63 (tumor protein p63)
- CD209 (CD209 molecule)
- CHEK2 (checkpoint kinase 2)
- F2RL1 (F2R like trypsin receptor 1)
- LYVE1 (lymphatic vessel endothelial hyaluronan receptor 1)
- HLA-E (major histocompatibility complex, class I, E)
- PI3 (peptidase inhibitor 3)
